# SERBP1

Organism: Homo sapiens
Source: miEAA, NPInter mature

microRNAs (97):
- hsa-miR-100-5p
- hsa-miR-1226-3p
- hsa-miR-124-3p
- hsa-miR-1245a
- hsa-miR-1257
- hsa-miR-125b-2-3p
- hsa-miR-1278
- hsa-miR-128-3p
- hsa-miR-1290
- hsa-miR-1297
- hsa-miR-1305
- hsa-miR-137-3p
- hsa-miR-142-3p
- hsa-miR-144-3p
- hsa-miR-147a
- hsa-miR-148a-3p
- hsa-miR-148b-3p
- hsa-miR-152-3p
- hsa-miR-154-3p
- hsa-miR-15b-3p
- hsa-miR-15b-5p
- hsa-miR-1825
- hsa-miR-1913
- hsa-miR-2054
- hsa-miR-216a-3p
- hsa-miR-218-1-3p
- hsa-miR-26a-2-3p
- hsa-miR-26b-3p
- hsa-miR-27a-3p
- hsa-miR-27b-3p
- hsa-miR-296-3p
- hsa-miR-29a-3p
- hsa-miR-29b-2-5p
- hsa-miR-29c-3p
- hsa-miR-30a-3p
- hsa-miR-30b-3p
- hsa-miR-30d-3p
- hsa-miR-30e-3p
- hsa-miR-3122
- hsa-miR-3128
- hsa-miR-3145-3p
- hsa-miR-3154
- hsa-miR-3160-3p
- hsa-miR-3163
- hsa-miR-3192-5p
- hsa-miR-3202
- hsa-miR-323a-3p
- hsa-miR-324-3p
- hsa-miR-326
- hsa-miR-328-3p
- hsa-miR-330-3p
- hsa-miR-335-3p
- hsa-miR-340-3p
- hsa-miR-3681-3p
- hsa-miR-373-3p
- hsa-miR-374a-3p
- hsa-miR-375-3p
- hsa-miR-377-3p
- hsa-miR-410-3p
- hsa-miR-424-3p
- hsa-miR-4255
- hsa-miR-4266
- hsa-miR-4272
- hsa-miR-4308
- hsa-miR-4323
- hsa-miR-4327
- hsa-miR-4465
- hsa-miR-449c-3p
- hsa-miR-487a-3p
- hsa-miR-488-3p
- hsa-miR-500a-3p
- hsa-miR-501-3p
- hsa-miR-502-3p
- hsa-miR-505-3p
- hsa-miR-514a-3p
- hsa-miR-514b-3p
- hsa-miR-519a-3p
- hsa-miR-520g-3p
- hsa-miR-520h
- hsa-miR-548a-5p
- hsa-miR-548t-5p
- hsa-miR-556-3p
- hsa-miR-5590-3p
- hsa-miR-573
- hsa-miR-580-3p
- hsa-miR-590-3p
- hsa-miR-615-3p
- hsa-miR-616-3p
- hsa-miR-625-3p
- hsa-miR-626
- hsa-miR-650
- hsa-miR-652-3p
- hsa-miR-655-3p
- hsa-miR-656-3p
- hsa-miR-888-3p
- hsa-miR-889-3p
- hsa-miR-93-3p
